Pathway: Sulfur amino acid metabolism
Species: Rattus norvegicus
Database: Reactome, Enrichment Map gene sets
Identifier: R-RNO-1614635.1
Note: members projected from human orthologs

Genes (23):
Adi1, Ado, Ahcy, Bhmt, Bhmt2, Cbs, Cdo1, Cth, Enoph1, Ethe1, Fmo1, Gadl1, Mat1a, Mpst, Mri1, Mtap, Mtr, Slc25a10, Sqor, Suox, Tst, Txn2, Usf1
